Transcription factor: Cdx2 (caudal type homeobox 2) (part 3 of 4)
Species: Mus musculus
Database: UniBind robust binding sites
Method: ChIP-seq peaks with a well-placed motif match, within 1000 bases of a transcription start site; from most of the collection's experiments

Genes with a site, most supported first, continued:
Ngly1, Gm47798, Rarb, Gm48162, ENSMUSG00000084722, ENSMUSG00000114224, Kcnk5, Nudt13, Ecd, Fam149b, Dnajc9, Anxa7, Usp54, ENSMUSG00000099966, Chchd1, ENSMUSG00000097577, Zswim8, Camk2g, Gm30108, Gm10248, Gm17105, Zcchc24, Gm27185, ENSMUSG00000077081, Gm18578,
Crb1-ps, Pde12, ENSMUSG00000096052, Mir7672, Hesx1, Tasor, Ccdc66, ENSMUSG00000114482, Gm18398, ENSMUSG00000114503, Gm48005, Il17rb, Chdh, Mir3076, Stimate, Pbrm1, Gnl3, Uqcc5, Nisch, Gm49252, Btd, Ankrd28, Dph3, 1700024G13Rik, ENSMUSG00000115523,
Mapk8, ENSMUSG00000115745, Gm49032, ENSMUSG00000098696, Gm25204, Ccser2, Gm18834, Gm22469, Gm23909, ENSMUSG00000088714, Gm2791, Gm9732, ENSMUSG00000089901, ENSMUSG00000079265, ENSMUSG00000115268, Gm49183, Gm15765, Ero1a, Gnpnat1, Ddhd1, Mir5131, ENSMUSG00000083169, Gm15221, Gm34756, Rubie,
Cnih1, Gm48933, Cgrrf1, ENSMUSG00000061510, Gm18811, Gm49136, Wdhd1, Socs4, Gm49150, Dlgap5, Gm48975, Gm49302, Gm49303, Tmem260, Exoc5, Naa30, Ccdc198, Gm36146, Or4l1, Or4k15b, Or4k5, Or4k6, Or11g1, Or11g2, Or11h6,
Or11h4b, Ccnb1ip1, Rnase4, Ang, Rnase1, Ang2, Ear14, Gm5622, Mettl17, Ndrg2, Tmem253, Or5au1, Hnrnpc, Chd8, Mettl3, Gm26328, Traj57, Traj56, Traj53, Traj55, Traj54, Traj30, Traj29, Traj28, Dad1,
Abhd4, Or6e1, Slc7a7, Haus4, Ajuba, ENSMUSG00000040840, Acin1, 1700123O20Rik, Rnf212b, Ngdn, Zfhx2, Gm23596, ENSMUSG00000115077, Dhrs2, Tm9sf1, Gm49747, Gmpr2, Nedd8, Dhrs1, Nop9, Ctsg, Btf3-ps18, Pspc1, 2410022M11Rik, ENSMUSG00000087941,
Gm22218, Zmym2, Gjb2, ENSMUSG00000089840, Gjb6, Ift88, Gm9012, ENSMUSG00000114720, Cab39l, Setdb2, Tnfrsf19, Sacs, Kpna3, Trim13, ENSMUSG00000115531, ENSMUSG00000089531, Gata4, ENSMUSG00000097948, Xkr6, Hmbox1, Ints9, Elp3, Nuggc, Pbk, Scara3,
Ephx2, Chrna2, Ptk2b, ENSMUSG00000114618, Gm9130, Chmp7, Tnfrsf10b, ENSMUSG00000114446, Bin3, 9930012K11Rik, Slc39a14, Nudt18, Sucla2, Esd, Zc3h13, Slc25a30, Gpalpp1, Nufip1, 1700108F19Rik, Gm30246, Gm48968, Gm49001, Dnajc15, Vwa8, Rgcc,
Kbtbd7, Kbtbd6, ENSMUSG00000093684, ENSMUSG00000097927, ENSMUSG00000115217, ENSMUSG00000115623, Gm10110, Gm25495, ENSMUSG00000115292, ENSMUSG00000115720, Bora, Mzt1, Gm49218, Gm22970, Gm37093, Klf12, Gm9302, Gm24345, Tbc1d4, Mir5130, Kctd12, Acod1, Fbxl3, Mycbp2, Slain1os,
Gm37910, 4930432J09Rik, Gm22021, Gm24207, Gm35909, ENSMUSG00000060143, Gm4775, Gm48973, Rpl27a-ps2, ENSMUSG00000093128, ENSMUSG00000094312, Slitrk6, ENSMUSG00000115650, Gm53008, Gm53007, Gm20127, Gm18369, 4930505G20Rik, Gpc6, Tgds, 4930424E08Rik, Gm5089, Zic2, 2610035F20Rik, ENSMUSG00000108568,
Ccdc152, Oxct1, Gm49073, ENSMUSG00000084024, Ptger4, C9, Rictor, ENSMUSG00000098281, Rpl19-ps6, Gm24144, Gm46508, Ugt3a1, Capsl, Rai14, C1qtnf3, Slc45a2, Rxfp3, Cdh6, Gm49114, Gm49126, Gm41276, Cdh9, Gm49138, ENSMUSG00000115815, Cdh12,
ENSMUSG00000094031, ENSMUSG00000051237, ENSMUSG00000115355, ENSMUSG00000115204, ENSMUSG00000115593, Gm46506, Otulinl, Cct5, Atpsckmt, Gm41290, ENSMUSG00000115276, Laptm4b, Rida, Pop1, Osr2, Polr2k, Spag1, Ywhaz, Gm26766, 4930447A16Rik, Gm49313, Baalc, ENSMUSG00000098021, Rims2, 9330182O14Rik,
Gm49529, Gm24751, Eny2, Nudcd1, ENSMUSG00000094551, Gm49079, Eif3h, Rad21, Mir28c, Deptor, ENSMUSG00000115150, Gm49211, Has2, Fbxo32, Gm15943, Anxa13, Gm24041, Tyw2, Gm7708, ENSMUSG00000115159, Gm6392, ENSMUSG00000097493, ENSMUSG00000116498, Gm37947, Myc,
ENSMUSG00000098308, Tsg101-ps, Cyrib, Adcy8, Dnaaf11, Ago2, Gm17189, ENSMUSG00000100880, Gsdmd, Naprt, Zfp623, Grina, Cyc1, Hgh1, Scrt1, Fbxl6, Slc52a2, Adck5, Tonsl, Slc33a2, Zfp251, Zfp7, Gm49527, Rpl8, 1110038F14Rik,
Gm35933, Apol6, Apol10a, Apol8, Ift27, Gm49694, Gm36738, Nol12, Polr2f, 1700088E04Rik, Pla2g6, Maff, Cby1, Fam227a, Tab1, 4930483J18Rik, Zc3h7b, Polr3h, Csdc2, Xrcc6, Desi1, Srebf2, Cenpm, ENSMUSG00000076395, Gm49419,
Gm20324, Tcf20, Gm17206, Poldip3, Rnu12, ENSMUSG00000075511, Efcab6, Prr5, Phf21b, 5031439G07Rik, Gm4825, Lncppara, Ttc38, Alg12, Hdac10, Mapk12, Tymp, Rabl2, ENSMUSG00000086160, Lrrk2, Pdzrn4, Gm26371, Zcrb1, Prickle1, Gm49445,
Tmem117, 4833422M21Rik, ENSMUSG00000093529, Slc38a2, Gm38144, Hdac7, Vdr, Tmem106c, Olfr278-ps1, Fkbp11, Prkag1, Tuba1b, Dnajc22, Mcrs1, 1700120C14Rik, Tmbim6, Gm17058, ENSMUSG00000090500, Atf1, Tmt1a, Pou6f1, Gm49492, Dazap2, ENSMUSG00000097093, Gm35853,
Krt83, Krt84, Spryd3, Aaas, Gm36246, Map3k12, ENSMUSG00000099099, Nfe2, ENSMUSG00000095122, Gm52946, Zfp174, Naa60, Gm20695, Coro7, Dnaja3, Mgrn1, Nudt16l1, Nagpa, ENSMUSG00000116525, Gm49455, Gm24667, Nubp1, Clec16a, Litaf, Gm6305,
Mpv17l, Pdxdc1, Gm15950, ENSMUSG00000090808, ENSMUSG00000075395, Snai2, Gm49538, Mzt2, ENSMUSG00000077350, Pkp2, Gm18869, ENSMUSG00000089861, Gm44932, Mapk1, Ypel1, Sdf2l1, Ube2l3, ENSMUSG00000096434, Gm24927, Crkl, Smpd4, ENSMUSG00000116936, Dgcr2, Gm20518, AA914427,
Dgcr6, Rtn4r, Gnb1l, Rtl10, Cdc45, Ufd1, Or2l5, Or2aj6, Klhl6, Parl, Cyp2ab1, Ece2, Eif4g1, Thpo, Ephb3, Mir7680, Ehhadh, ENSMUSG00000082241, Etv5, 9230117E06Rik, Mir6362, Dgkg, Crygs, Dnajb11, Tbccd1,
St6gal1, BC106179, Gm31583, Gm4521, Gm24440, Trp63, Cldn16, Gmnc, Ccdc50, 9030404E10Rik, Gm20040, Lrrc15, Gp5, Atp13a3, ENSMUSG00000116570, Acap2, Gm46560, Pak2, Cep19, Bex6, ENSMUSG00000116714, Slc51a, Gm9556, Osbpl11, Snx4,
Zfp148, Muc13, Itgb5, Hacd2, Gm23518, 1600019K03Rik, Slc49a4, Gm49730, Wdr5b, Gm24437, Casr, Ildr1, Slc15a2, Iqcb1, Eaf2, Fbxo40, Stxbp5l, Hgd, Btnl12, Gsk3b, Adprh, ENSMUSG00000097576, Tmem39a, Tex55, Gm15802,
ENSMUSG00000116573, ENSMUSG00000099168, ENSMUSG00000098665, Mir6540, Zbtb20, Drd3, Sidt1, Spice1, Atg3, Slc35a5, Gm15638, Nectin3, Dppa4, Gm4802, Cd47, Gm49608, Cblb, ENSMUSG00000095977, Mir5118, ENSMUSG00000094020, Cep97, ENSMUSG00000102101, Trmt10c, ENSMUSG00000076360, Senp7,
Impg2, ENSMUSG00000097876, Cpox, ENSMUSG00000099074, Or5k1b, Or5k16, Or5k17, Olfr184-ps1, Or5ac15, ENSMUSG00000109020, Or5ac17, ENSMUSG00000109537, Or5ac22, Or5ac25, Gm27001, Nsun3, Gm25986, Gm9584, Pou1f1, ENSMUSG00000116631, ENSMUSG00000088288, Gbe1, Gm18550, Lipi, Rbm11,
Gm15553, 4930578N18Rik, Gm21816, ENSMUSG00000102205, Gm37606, ENSMUSG00000102562, E330011O21Rik, Gm49604, Rpl21-ps5, ENSMUSG00000084746, Mrpl39, Gm26153, Gm49568, ENSMUSG00000116993, Gm32624, Cct8, B130034C11Rik, ENSMUSG00000055972, Gm49688, Krtap26-1, Krtap19-5, Krtap22-2, Krtap6-1, Krtap20-20, ENSMUSG00000068067,
Krtap7-1, Hunk, Tmem50b, ENSMUSG00000085337, Dnajc28, Itsn1, Cryzl1, Atp5po, ENSMUSG00000087190, ENSMUSG00000099268, Rcan1, ENSMUSG00000097139, 1810053B23Rik, ENSMUSG00000116846, Setd4, Vps26c, Gm31641, ENSMUSG00000085329, Hmgn1, ENSMUSG00000117324, C2cd2, A630089N07Rik, Scaf8, Gm49221, Tfb1m,
1700102H20Rik, 3300005D01Rik, Synj2, Dynlt1a, Dynlt1b, Unc93a2, Rsph3a, Gm1604a, Gm49808, Prkn, Pacrg, Map3k4, 4732491K20Rik, Gm49926, Wtap, Unc93a, Smok4a, ENSMUSG00000085705, Gm34567, Dll1, Rgmb, ENSMUSG00000116757, Gm6712, Lix1, Gm7513,
Gm5966, Vmn2r95, Vmn2r-ps127, Vmn1r225, Vmn1r228, Ppp2r1a, Gm49761, Vmn1r235, Zfp53, Gm50433, Zfp995, Zfp943, Zfp942, ENSMUSG00000117234, Zfp947, Zfp994, Zfp944, Zfp758, Vmn2r-ps133, Gm49092, Zscan10, Prss27, Gm50071, ENSMUSG00000095396, Rnps1,
D330041H03Rik, Pgp, Traf7, Snord60, Rab26os, Pkd1, Noxo1, Gfer, Mrps34, Eme2, Jpt2, Telo2, Tpsg1, Lmf1, Haghl, Stub1, Rab40c, Pigq, Capn15, Rab11fip3, Decr2, Snrpc, Bltp3a, Gm49803, ENSMUSG00000085846,
Gm49874, Fance, ENSMUSG00000097714, Bnip5, Stk38, Srsf3, Gm16196, BC004004, ENSMUSG00000117592, Gm26885, Pim1, Rnf8, ENSMUSG00000098374, ENSMUSG00000117376, Ccdc167, ENSMUSG00000117434, Gm50017, ENSMUSG00000103207, Gm50244, ENSMUSG00000094785, ENSMUSG00000117786, Slc37a1, Gm50102, ENSMUSG00000093323, Pdxk-ps,
ENSMUSG00000116414, Pglyrp2, Gm17948, Zfp871, ENSMUSG00000091968, Gm50051, Gm50050, Cyp4f41-ps, Zfp472, Zfp763, Morc2b, Hnrnpm, Rab11b, ENSMUSG00000090952, Kank3, Ndufa7, Rps28, Tapbp, Gm19412, Pfdn6, Wdr46, Rps18, Vps52, ENSMUSG00000092512, AA388235,
Col11a2, Psmb8, H2-Ab1, Btnl2, Btnl1, Tsbp1, ENSMUSG00000082103, ENSMUSG00000073420, Btnl6, Btnl7-ps, Rnf5, Agpat1, Dxo, Whr1, Vwa7, ENSMUSG00000096022, Bag6, Prrc2a, Gm17705, Mir6973a, Atp6v1g2, Nfkbil1, H2-Q1, H2-Q3, H2-Q4,
ENSMUSG00000079505, H2-Q5, H2-Q6, H2-Q7, ENSMUSG00000093921, Atat1, H2-T24, H2-T23, H2-T22, Gm6034, H2-T27, H2-T13, H2-T10, ENSMUSG00000092277, H2-T25, Gm9574, 2410017I17Rik, H2-T7, ENSMUSG00000092366, H2-T5, Gm20478, Trim39, ENSMUSG00000092460, Polr1has, Polr1h,
Or2n1b, Gm49823, Gm49824, Crisp1, Gm46573, Clic5, Gm49872, ENSMUSG00000070209, ENSMUSG00000089849, Cdc5l, B230354K17Rik, Nfkbie, Slc35b2, Mrpl14, Tmem63b, F630040K05Rik, Dnph1, Mir6976, Mrpl2, Klc4, Gnmt, Cnpy3, AI661453, Taf8, Ccnd3,
Frs3, Gm21981, Mdfi, n-R5s28, Gm20596, Trem1, Nfya, Oard1, Unc5cl, Gm37593, Gm37176, Rab5a, Ckb-ps2, Zfp119a, Zfp959, Sema6b, Mir7b, A230051N06Rik, Ticam1, Ptprs, Rpl36, Acer1, Clpp, Gpr108, Vav1,
Nudt12, Gm23447, Obox6-ps1, Gm49859, ENSMUSG00000089586, Gm49862, Fer, Dreh, 4930583I09Rik, ENSMUSG00000117299, Tmem232, Akain1, ENSMUSG00000096988, Dlgap1, Gm9320, Myl12a, Myom1, Gm4566, Gm49923, Ypel5, E330032C10Rik, Gm49880, Gm31235, Dpy30, Gm31328,
Spast, Nlrc4, Yipf4, Birc6, Gm26124, Crim1, ENSMUSG00000117648, Gm50034, ENSMUSG00000117394, Atl2, ENSMUSG00000117415, Hnrnpll, Galm, Gemin6, C430042M11Rik, ENSMUSG00000117393, Zfp36l2, Thada, Plekhh2, Abcg8, Abcg5, Slc3a1, Prepl, Camkmt, Rpl31-ps16,
ENSMUSG00000100345, Srbd1, Calm2, ENSMUSG00000117361, Epcam, Msh2, Gm4832, 1700116H05Rik, Nrxn1, Gm50001, Mettl4, 2700099C18Rik, Gm1976, Gm20939, Gm23102, Gm50091, Mtpap, Kif5b, ENSMUSG00000117519, Gm50081, Mkx, ENSMUSG00000117356, Gm7523, ENSMUSG00000088996, ENSMUSG00000092816,
Gm5501, ENSMUSG00000058567, Mib1, Gata6os, Gata6, Gm50067, Cables1, Mir1901, ENSMUSG00000097440, Riok3, ENSMUSG00000117573, Hrh4, ENSMUSG00000117536, 8430422H06Rik, Taf4b, Gm10036, Gm15328, ENSMUSG00000088350, Gm7720, B4galt6, Mep1b, Zfp397, Ino80c, Mir187, Fhod3,
ENSMUSG00000054745, Gm50304, ENSMUSG00000087879, ENSMUSG00000117473, Rit2, Gm25396, Polr2d, Gm26533, Proc, Ercc3, Gm25826, Mir6361, Stard4, Epb41l4aos, Gm23639, Gm24432, Srp19, Pkd2l2, Fam13b, Wnt8a, Nme5, Brd8, Kif20a, Cdc23, Cdc25c,
ENSMUSG00000097755, Fam53c, ENSMUSG00000117727, Lrrtm2, Matr3, Paip2, Gm50163, Ecscr, Hbegf, ENSMUSG00000085172, ENSMUSG00000065145, Gm6756, Pcdha2, Pcdha3, Gm10544, Pcdhb7, ENSMUSG00000103483, Pcdhb16, Pcdhb22, Taf7, 3222401L13Rik, Pcdhga9, Pcdhgb7, Pcdhgc3, Pcdhgc4,
ENSMUSG00000118056, Spry4, ENSMUSG00000118257, ENSMUSG00000099488, Fgf1, Nr3c1, ENSMUSG00000118117, Yipf5, Lars1, Gpr151, Dpysl3, Jakmip2, Gm50207, Spink5, Gm10267, Npy6r, ENSMUSG00000117919, Dcp2, Gm26928, Gm4839, Gm50124, Trim36, Gm4840, Eif1a, Ap3s1,
Atg12, Gm49972, Gm49973, 9130209A04Rik, Gm5095, Gm4146, Gm50229, Gm50231, Zfp474, Sncaip, Cep120, 9330117O12Rik, Gm50365, Gm50366, ENSMUSG00000088617, Marchf3, C330018D20Rik, Prrc1, ENSMUSG00000086607, Gm26038, Smim3, Rps14, Mir7220, Grpel2, 1500015A07Rik,
Apcdd1, Gm50128, Fech, Gm50338, Nedd4l, Gm22567, ENSMUSG00000117860, Gm50247, Gm50115, Oacyl, Gm50119, Pmaip1, Gm9926, Gm50162, ENSMUSG00000091695, ENSMUSG00000117891, 4930546C10Rik, ENSMUSG00000098060, Gm45879, Mbd2, Gm26438, Cfap53, BC031181, Gm50313, 2010010A06Rik,
2900057B20Rik, Pias2, A330094K24Rik, Pstpip2, ENSMUSG00000087838, ENSMUSG00000118301, Rbfa, ENSMUSG00000118235, Gm50297, Mbp, ENSMUSG00000117888, ENSMUSG00000117842, Gm50415, Gm50416, ENSMUSG00000118200, Cndp1, Gm17266, Cyb5a, Fbxo15, Neto1, Gm50386, Rttn, Mir6359, Gm50204, Tmx3,
Tesmin, Gm48683, Ndufs8, Ndufv1, Gstp3, Rad9a, Gm30082, Pold4, Pcx, Rce1, Rbm4, Rbm14, Gm21992, Dpp3, Rin1, LOC132660285, Cst6, Tsga10ip, Drap1, AI837181, Efemp2, Snx32, ENSMUSG00000117861, Ovol1, Map3k11,
Pcnx3, Ehbp1l1, Malat1, Gm37376, ENSMUSG00000098543, Frmd8, Tigd3, Dpf2, Gm42067, Cdc42ep2, Syvn1, Mrpl49, Fau, Tm7sf2, Cdca5, Zfpl1, Snx15, Ehd1, Gm14963, Men1, Gpr137, Bad, Fkbp2, Vegfb, Dnajc4,
Stip1, Otub1, ENSMUSG00000096774, Plaat3, ENSMUSG00000118312, Slc3a2, Gm25855, Gm25894, ENSMUSG00000108414, Bscl2, Lbhd1, Gm49403, Ints5, B3gat3, Eml3, Rom1, Eef1g, Gm50320, Vwce, Prpf19, Ms4a18, Gm28935, Or10v1, Mir6994, Olfr1421-ps1,
Gm45116, Or5an1, ENSMUSG00000109433, Or5an6, Or5a3, Dtx4, Gm47242, ENSMUSG00000086213, Or5b21, Or5b101, Or5b102, Or5b107, Or5b113, Or5b118, ENSMUSG00000108945, Olfr1482-ps1, ENSMUSG00000096298, Or10w1, Or10q1b, Or10q1, Or1s2, Or9i1b, Tle4, ENSMUSG00000063586, Mir496b,
Vps13a, ENSMUSG00000046388, Pcsk5, ENSMUSG00000076303, ENSMUSG00000053279, C730002L08Rik, ENSMUSG00000118047, 1110059E24Rik, Abhd17b, C330002G04Rik, Klf9, Gm41821, Gm50310, Fxn, Gm16216, Tmem252, Gm17800, Foxd4, 4931403E22Rik, ENSMUSG00000092617, Glis3, Gm9895, Jak2, Rln1, Plgrkt,
Brd10, Gm50373, Il33, Gm50264, Cstf2t, A1cf, ENSMUSG00000087112, Gm8978, Lipo1, ENSMUSG00000085934, ENSMUSG00000118302, Ankrd22, Gm50257, Gm32081, Pcgf5, Btaf1, Gm25268, ENSMUSG00000089397, Exoc6, Myof, ENSMUSG00000118335, ENSMUSG00000088940, Cyp2c65, Cyp2c66, Cyp2c29,
Cyp2c38, Cyp2c68, Cyp2c50, Cyp2c70, ENSMUSG00000117793, Mir8092, Opalin, Tm9sf3, Frat2, Rrp12, Pgam1, Gm23113, Avpi1, ENSMUSG00000117728, Loxl4, ENSMUSG00000118354, Entpd7, Cpn1, Mir6405, Slf2, Sfxn3, ENSMUSG00000117848, Oga, Gm6813, Armh3,
4930505N22Rik, Nolc1, Pitx3, Gbf1, Nfkb2, 4833438C02Rik, Wbp1l, Borcs7, Calhm2, Calhm3, Neurl1a, ENSMUSG00000096704, Cfap58, ENSMUSG00000098916, Gm45352, Sorcs1, Gm50302, Gm25644, Rpl31-ps18, Gm50329, Gm16298, ENSMUSG00000117981, Casp7, Ablim1, Gm50279,
Gm17150, Spmip5, Hspa12a, Pdzd8, 2700089I24Rik, Prdx3, Grk5, ENSMUSG00000096578, ENSMUSG00000118252, Acbd7, Cdnf, Msantd7, Hspa14, Gm13183, ENSMUSG00000104284, Frmd4a, ENSMUSG00000086018, Prpf18, Nudt5, Cdc123, Sec61a2, ENSMUSG00000095951, Gm13264, Prkcq, Gm37851,
Gm13291, ENSMUSG00000103321, ENSMUSG00000082727, Gm37881, Itga8, ENSMUSG00000099246, Rsu1, Cacnb2, Gm36930, Gm6587, ENSMUSG00000086340, Etl4, Enkur, Thnsl1, Gm13339, Acbd5, Spopl, ENSMUSG00000088368, Hnmt, Il36b, Psd4, Gm13416, ENSMUSG00000088571, Gm13459, Ehmt1,
ENSMUSG00000065798, Noxa1, Anapc2, Ssna1, Man1b1, Npdc1, Traf2, Lcn5, Ubac1, Nacc2, ENSMUSG00000085545, Sec16a, 0610009E02Rik, Snora17, Snhg7os, Surf6, Med22, Rpl7a, Pierce1, Ralgds, Urm1, Mir219a-2, Mir219b, Gle1, Sptan1,
Dync2i2, Zdhhc12, ENSMUSG00000098794, Gm14471, Dolpp1, Cstad, ENSMUSG00000075416, Tor1b, Bbln, Ptges2, Cdk9, Mir2861, Mir3960, Cfap157, ENSMUSG00000093138, Zbtb34, ENSMUSG00000085742, Zbtb43, ENSMUSG00000089596, C230014O12Rik, ENSMUSG00000083233, Cutal, Cntrl, Rab14, Glo1-ps,
Glt6d2, Gm43760, Morn5, Ndufa8, Or1j4, Or1n1, Or12k5, Pdcl, Rc3h2, Gpr21, Gm27197, ENSMUSG00000084124, ENSMUSG00000108210, Gm44144, Gm13473, Wdr38, ENSMUSG00000085755, Gm16523, Scai, ENSMUSG00000082536, Gm13462, Qtman, Gm25338, Gm13484, Gm13492,
Gm13495, Stam2, Arl6ip6, Prpf40a, Gm14035, ENSMUSG00000087040, Kcnj3, ENSMUSG00000082499, Gm13518, Nr4a2, Gm25388, Ermn, Cytip, Acvr1, Upp2, Cd302, Gm13571, Ly75, Tank, ENSMUSG00000092660, ENSMUSG00000087794, ENSMUSG00000087702, Scn2a, Gm52953, Scn1a,
ENSMUSG00000085386, Gm13629, ENSMUSG00000081973, ENSMUSG00000109667, Nostrin, Phospho2, Cfap210, Gm37026, Dlx2, ENSMUSG00000064263, Itga6, Pdk1, Gm13746, Sp9, Gm13703, Gpr155, Wipf1, Chrna1os, Atf2, Atp5mc3, Mrpl23-ps1, ENSMUSG00000065237, Gm13653, Gm13670, Ift70b,
Rbm45, Cwc22, Gm14466, Neurod1, Pde1a, ENSMUSG00000083284, Mir684-1, Gm13684, ENSMUSG00000093115, Calcrl, Ctnnd1, ENSMUSG00000077382, Clp1, Ube2l6, Slc43a1, Aplnr, Or5ak23, Or5ak24, Or5ak25, Or5g29, ENSMUSG00000082577, Or9b2-ps1, Or5g9, Or2ah1, Or5m13,
Or5m3b, Gm13722, Or8j3, Or8k17, Or8k18, Or8k20, Or8k22, Or8k23, ENSMUSG00000111736, Or8aa1-ps1, Or5t7, Or5t9, Or5t15, Or8h8, Or8h9, Or8h10, Or5aq6, Or10ag53, Or12e9, Or10ag57, ENSMUSG00000082028, Or10ag58, Or12e14, Or5w8, Or9m2,
Or5w21-ps1, Or5d39, Or5d40, ENSMUSG00000082237, ENSMUSG00000083855, Or5d46, Or5d3, Or4p20, Or4c100, Or4c101, ENSMUSG00000081948, Or4a66, Or4c104, Or4c11c, Or4c106, Or4c15, Or4c114, Or4c115, Or4c120, ENSMUSG00000084295, Or4a2, Or4a73, Or4a74, Or4a76, Or4c12b,
Or4c10b, Or4c10, Or4c12, Or4b1b, Fnbp4, Kbtbd4, Ndufs3, ENSMUSG00000082108, Arfgap2, Creb3l1, ENSMUSG00000087018, Slc35c1, Prdm11, Cd82, Gm10804, Accs, ENSMUSG00000093033, ENSMUSG00000075020, Gm13799, Gm10801, ENSMUSG00000084313, Rag2, Iftap, Gm13996, Gm13878,
4930547E08Rik, Lmo2, 4931422A03Rik, Gm24644, Cd59b, A930018P22Rik, ENSMUSG00000082379, ENSMUSG00000077236, Cstf3, Elp4, Immp1l, Fshb, Gm23749, Gm13916, Bdnf, Lgr4, Bbox1, Slc5a12, ENSMUSG00000074970, Ano3, Gm13941, Gm15130, Gm13962, Or4k35, Or4f54,
Or4k36, Or4k39, ENSMUSG00000108891, Or4k43-ps1, Or4k44, Or4f14, Or4f60, Or4f61, Lpcat4, Actc1dt, ENSMUSG00000085222, Cdin1, Gm13977, Fam98b, Eif2ak4, Pak6, Knstrn, Ivd, Bahd1, Gchfr, Vps18, Exd1, Rpap1, Tyro3, Gm28042,
ENSMUSG00000087458, Jmjd7, Sptbn5, Capn3, Haus2, Lrrc57, Cdan1, Ubr1, Snord3b-ps2, Mapda, Lcmt2, Map1a, Gm14978, Mfap1b, ENSMUSG00000081967, Wdr76, Mfap1a, Frmd5, B2m, Trim69, Shf, Mir147, 4930517E11Rik, ENSMUSG00000087682, Gabpb1,
ENSMUSG00000098024, Trpm7, Sppl2a, Acoxl, ENSMUSG00000109931, Anapc1, Chchd5, Slc20a1, Gm56350, ENSMUSG00000085485, ENSMUSG00000081888, Stk35, Ubox5, Fastkd5, Adissp, ENSMUSG00000087405, Cenpb, 5330413P13Rik, Prnp, Prn, Tmem230, Cds2, Mcm8, Trmt6, Tmx4,
ENSMUSG00000083879, 4930545L23Rik, Plcb4, Jag1, ENSMUSG00000085504, Tasp1, ENSMUSG00000074763, ENSMUSG00000086450, Rpl26-ps5, Kif16b, Dstn, Dtd1, Gm14092, Pax1dt, Gm24221, Thbd, Cstdc2, Gm14133, Zfp1004, 3300002I08Rik, Zfp442, Apmap, Pygb, Gins1, Snph,
Rad21l, 4930556L07Rik, Slc52a3, Sox12, 6820408C15Rik, Zcchc3, Gm27343, Gm14158, Defb26, Defb29, Tpx2, Pdrg1, Hck, Tm9sf4, Cbfa2t2, Necab3, Raly, Ahcy, ENSMUSG00000109877, Ncoa6, ENSMUSG00000085317, Myh7b, Edem2, Mmp24os1, Eif6,
Gm16098, Nfs1, Romo1, Rbm39, Gm14173, ENSMUSG00000076230, Gm14224, Gm14231, Ndrg3, Samhd1, Manbal, ENSMUSG00000081740, Blcap, Gm25129, Gm14201, Gm826, Top1, Gm45447, Gm29229, Srsf6, L3mbtl1, Sgk2, Mir7003, Tox2, Pkig,
Gm11455, Gm14302, Gm20458, Spata25, Ctsa, Neurl2, Pltp, Pcif1, Ncoa5, Elmo2, Eya2, Gm11468, Slc9a8, Rnf114, Snai1, Gm11476, Cebpb, Gm14321, ENSMUSG00000092849, Kcng1, Gm22704, Nfatc2, Zfp64, Gm14260, ENSMUSG00000080415,
Zfp217, Gm14266, ENSMUSG00000082543, Gm14616, Lsm14b, Gata5, Slco4a1, Ogfr, Tcfl5, Gmeb2, Tcea2, Myt1, 1110015O18Rik, Pkia, Gm38007, Gm16337, Gm37308, Chmp4c, Gm10745, Slc7a12, Lrrcc1, Gm38151, Gm37468, Gm25863, ENSMUSG00000082766,
ENSMUSG00000048106, Cp, Gyg1, Cpb1, Gm18426, Gm37480, Gm29137, Gm43674, Tbl1xr1, ENSMUSG00000088115, Gm42774, ENSMUSG00000105670, Ghsr, Gm33051, Gm37924, Gm37965, ENSMUSG00000102369, Slc7a14, Gm37834, Mfn1, Actl6a, Gm43140, ENSMUSG00000044434, Gm43668, Gm38505,
ENSMUSG00000098795, ENSMUSG00000105153, Gm6639, Zfp267, Gm43255, Gm42208, Anxa5, 1810062G17Rik, Mir7009, Ccna2, Afg2a, Nudt6, Spry1, Gm42922, Gm43820, Rpl31-ps15, Intu, Mfsd8, Abhd18, Gm2011, Gm22043, Pgrmc2, 2400006E01Rik, Jade1, ENSMUSG00000103843,
Gm37533, Gm38128, Gm37345, Gm25796, Gm23337, Gm37684, Gm37498, Gm38357, Setd7, Gm37261, Gm10293, Gm30292, ENSMUSG00000105397, ENSMUSG00000105481, ENSMUSG00000105444, Gm24851, Ufm1, Gm8109, Trpc4, Gm21958, Smad9, Rfxap, Spart, Gm21954, Wwtr1,
Gm43098, Pfn2, Gm43589, Gm2756, Aadacl2fm1, Aadac, Gm38326, Gm34240, Vmn2r-ps3, Vmn2r3, Ssr3, ENSMUSG00000048916, Gm38233, ENSMUSG00000103620, Ccnl1, Gm37305, Mfsd1, Schip1, ENSMUSG00000102677, Gm35584, Mir15b, Trim59, Arl14, Gm6631, Gm37901,
Bche, Platr10, Gm37193, Gm19231, ENSMUSG00000088481, Gm8684, Gm24150, Ppid, Gm19066, Ctso, Fga, Plrg1, ENSMUSG00000085625, ENSMUSG00000074513, Fbxw7, Gm42812, Sh3d19, Btf3-ps12, Pear1, Prcc, Naxe, Iqgap3, 1700113A16Rik, Cct3, Tsacc,
Glmp, Pmf1, Slc25a44, Gm42814, Ubqln4, Ssr2, Rit1, Gon4l, Thbs3, Adam15, Dcst1, Zbtb7b, Flad1, Rps27, Slc39a1, Crtc2, ENSMUSG00000105350, S100a13, S100a1, S100a14, Gm42674, Gm43736, Gm37752, Sprr3, Sprr1a,
Lce1c, Lce1g, Rplp0-ps1, Flg, Gm37922, Gm37913, ENSMUSG00000106242, S100a11, S100a10, Gm38411, Tdrkh, ENSMUSG00000097515, Gm42463, Snx27, Tuft1, ENSMUSG00000085250, BC021767, Selenbp2, Selenbp1, Rfx5, Sema6c, ENSMUSG00000104646, Gm4349, Arnt, Ctss,
Adamtsl4, Rprd2, Gm43375, Plekho1, Otud7b, H2ac21, Gm15444, ENSMUSG00000106431, H3c15, H3c14, H4c14, Gm38227, ENSMUSG00000097041, Gm43534, ENSMUSG00000094812, ENSMUSG00000074398, Pias3, Cd160, Pdzk1, 4930442L01Rik, Chd1l, Gm43075, Sec22b, Gm15999, Gm9771,
Reg4, Gm42821, Phgdh, Hao2, ENSMUSG00000085121, Wars2, ENSMUSG00000087759, Trim45, Ttf2, Gm43465, ENSMUSG00000083546, Gm43467, Gm42938, Gm43135, Gm42682, Nr1h5, Bcl2l15, Gm43065, Rsbn1, ENSMUSG00000106371, ENSMUSG00000088016, Gm42700, Gm42702, Gm43258, Gm43260,
ENSMUSG00000104973, Slc16a1, Mov10, Gm42658, Kcnd3os, Ddx20, Chil5, Chil6, Gm35507, Eps8l3, Gm12489, Gstm4, Gnai3, Sypl2, ENSMUSG00000105961, Psma5, ENSMUSG00000085102, Celsr2, ENSMUSG00000088185, Gm43435, Slc25a24, Gm19391, Ntng1, ENSMUSG00000105509, Gm43407,
Gm25519, Gm4859, Rnpc3, Gm18429, Dbt, Gm43191, Gm29736, Gm43542, Frrs1, ENSMUSG00000092666, ENSMUSG00000093000, ENSMUSG00000097311, ENSMUSG00000104178, Gm42664, Gm43444, ENSMUSG00000084674, A530020G20Rik, Gm43607, F3, Gm42777, Dnttip2, ENSMUSG00000057359, ENSMUSG00000105057, Gm4610, Mir7657,
Gm43569, Snora24, ENSMUSG00000104960, ENSMUSG00000088099, Gm9381, Ndst4, ENSMUSG00000105233, Gm43009, Gm42514, C230031I18Rik, Gm43729, Alpk1, ENSMUSG00000074237, D030025E07Rik, Gm43824, Gm43697, Elovl6, Ostc, Gm43351, Gm22322, Ints12, Gstcd, Arhgef38, Gm30648, Gm43036,
ENSMUSG00000076366, Slc9b1, ENSMUSG00000105981, Ube2d3, 4930539J05Rik, Bank1, 1700006H20Rik, Gm4861, ENSMUSG00000105427, Gm19708, Mttp, ENSMUSG00000086123, Mir7j, Gm19184, Gm32754, Gm43826, Bmpr1b, Gbp5, Gbp2, ENSMUSG00000105317, Pkn2, 9530052C20Rik, Gm43646, Gm33758, Selenof,
Hs2st1, Clca3a2, ENSMUSG00000106361, Clca4a, ENSMUSG00000105619, ENSMUSG00000105959, Znhit6, Gm43408, Bcl10, Gm40176, Gm43473, Gm31739, ENSMUSG00000105698, Gipc2, ENSMUSG00000097293, Usp33, Zzz3, Pigk, Rpl29-ps1, Gm42886, Gm43528, Ankrd13c, Tmem68, Tgs1, Lyn,
Gm11781, Sdcbp, Tox, Rab2a, 1700123O12Rik, Rps11-ps3, Dpy19l4, Esrp1, Fsbp, ENSMUSG00000086103, Gem, ENSMUSG00000085027, Tmem67, Rbm12b2, Slc26a7, Otud6b, Gm11844, Mir6400, Decr1, Nbn, ENSMUSG00000084408, Gm11861, Gm24978, Gm11862, Gm11852,
Cpne3, Gm11871, Prdm13, Pnisr, Fbxl4, ENSMUSG00000089323, Gm11898, Manea, ENSMUSG00000096105, Gm11905, Gm11913, Epha7, Gm11923, ENSMUSG00000093947, Mdn1, Rragd, Cnr1, ENSMUSG00000089414, ENSMUSG00000082367, Zfp292, Platr9, Gm12365, Lingo2, Mir873a, ENSMUSG00000087843,
Rpl23a-ps6, ENSMUSG00000081427, Gm23607, ENSMUSG00000088339, Gm26087, Gm12389, Dnaja1, Mir207, Spink4, Nfx1, Mir3094, Myorg, Dctn3, Galt, Ccl27a, Atosb, Gm25010, ENSMUSG00000087142, Gba2, Rgp1, ENSMUSG00000085351, Hint2, Fam221b, Tmem8b, Polr1e,
Frmpd1, Dcaf10, ENSMUSG00000088892, Gm12408, ENSMUSG00000085876, Gm22247, Tbc1d2, Msantd3, Gm12438, Gm12466, ENSMUSG00000084380, Nipsnap3a, Abca1, Mexis, Gm24177, Gm25687, Gm12509, Klf4, ENSMUSG00000085020, Gm12530, Lpar1, Zkscan16, Ugcg, Gm12529, Ptbp3,
ENSMUSG00000046145, Slc31a1, Fkbp15, Prpf4, Cdc26, Wdr31, Bspry, Mir455, Tex53, Gm23738, Gm11404, Gm11224, ENSMUSG00000088367, Gm11234, 2310002L09Rik, ENSMUSG00000084026, Ptprd, Gm11263, Tyrp1, ENSMUSG00000092661, ENSMUSG00000087592, Gm12421, Gm12420, ENSMUSG00000081862, Rraga,
Acer2, Mllt3, Gm12631, Hacd4, ENSMUSG00000078480, Ifna16, Gm26566, ENSMUSG00000073809, Gm13286, ENSMUSG00000086074, Gm49890, Wincr1, Mtap, Gm12609, Gm12610, Gm12608, ENSMUSG00000098669, Elavl2, ENSMUSG00000087517, Larp7-ps, ENSMUSG00000085209, Gm12654, Caap1, Plaa, Ift74,
Eqtn, ENSMUSG00000052767, ENSMUSG00000084624, Cyp2j13, ENSMUSG00000081096, ENSMUSG00000082388, Gm12682, Pgm1, Jak1, Leprot, Gm12797, Gm17662, ENSMUSG00000083791, Prkaa2, Ttc22, Mroh7, Fam151a, Cdcp2, ENSMUSG00000082279, Podn, ENSMUSG00000095361, Kti12, Ttc39a, Ttc39aos1, 4930522H14Rik,
Gm12805, Bend5, Slc5a9, ENSMUSG00000084536, Skint9, Gm12830, Tal1, ENSMUSG00000080142, Cyp4b1-ps2, Mknk1, Faah, Nsun4, Rad54l, Tspan1, ENSMUSG00000081459, Mast2, Nasp, Akr1a1, Ccdc163, Mmachc, Hpdl, Gm12994, ENSMUSG00000088902, Hectd3, Eif2b3
